Organism: Homo sapiens
Source: miEAA, NPInter mature

microRNAs (64):
hsa-miR-103b, hsa-miR-106a-3p, hsa-miR-106b-3p, hsa-miR-130a-3p, hsa-miR-146a-3p, hsa-miR-146b-3p, hsa-miR-146b-5p, hsa-miR-155-3p, hsa-miR-181a-3p, hsa-miR-181b-3p, hsa-miR-181b-5p, hsa-miR-181c-3p, hsa-miR-181d-5p, hsa-miR-185-3p, hsa-miR-18a-3p, hsa-miR-18b-5p, hsa-miR-205-5p, hsa-miR-2116-3p, hsa-miR-218-1-3p, hsa-miR-224-5p, hsa-miR-23a-3p, hsa-miR-23b-3p, hsa-miR-23c, hsa-miR-302a-3p, hsa-miR-302b-3p,
hsa-miR-302d-3p, hsa-miR-302e, hsa-miR-3127-5p, hsa-miR-3166, hsa-miR-3183, hsa-miR-331-3p, hsa-miR-339-5p, hsa-miR-362-5p, hsa-miR-372-3p, hsa-miR-373-3p, hsa-miR-376a-3p, hsa-miR-376b-3p, hsa-miR-4251, hsa-miR-4262, hsa-miR-4306, hsa-miR-4311, hsa-miR-455-3p, hsa-miR-4644, hsa-miR-4735-5p, hsa-miR-500b-5p, hsa-miR-513a-3p, hsa-miR-520a-5p, hsa-miR-520b-3p, hsa-miR-520c-3p, hsa-miR-520d-5p,
hsa-miR-520e-3p, hsa-miR-520f-3p, hsa-miR-541-3p, hsa-miR-548p, hsa-miR-580-3p, hsa-miR-589-3p, hsa-miR-608, hsa-miR-654-3p, hsa-miR-7-2-3p, hsa-miR-7153-5p, hsa-miR-764, hsa-miR-873-5p, hsa-miR-877-3p, hsa-miR-93-3p

microRNA set: HLA-C
